leukoencephalopathy with vanishing white matter 1
Homo sapiens, Alliance of Genome Resources disease annotations

A leukoencephalopathy with vanishing white matter that has material basis in homozygous or compound heterozygous mutation in the EIF2B1 gene on chromosome 12q24.

Identifier: DOID:0070374
Synonyms: EIF2B1-RELATED CONDITION; VWM1
Parent terms: is a leukoencephalopathy with vanishing white matter
Evidence codes: IAGP association of genotype and phenotype

Associated genes (1):
- EIF2B1 (eukaryotic translation initiation factor 2B subunit alpha): implicated, IAGP
